Organism: Schizosaccharomyces pombe
Source: Gene Ontology annotations
Aspect: molecular function
Evidence codes: IBA biological aspect of ancestor; IEA electronic annotation

Genes annotated directly (3):
- ulp2: enables, IEA
- ulp1 (SUMO deconjugating enzyme Ulp1): enables, IEA
- mug105 (ubiquitin-fold modifier-specific protease): enables, IBA; IEA

Further genes annotated to more specific terms (29):
- csn5 (COP9/signalosome complex protease subunit Csn5)
- miy1 (cysteine-type deubiquitinase Miy1)
- nep1 (NEDD8 protease Nep1)
- nep2 (NEDD8 protease Nep2)
- otu1 (ubiquitin-specific protease OTU1)
- otu2 (OUT family ubiquitin-specific cysteine protease Otu2)
- rpn11 (proteasome regulatory particle lid subunit RPN11)
- sdu1
- sgf73 (SAGA complex deubiquitinating submodule subunit Sgf73)
- sst2 (AMSH-like ubiquitin-specific protease)
- tif306 (translation initiation factor eIF3f)
- tif308 (translation initiation factor eIF3h (p40))
- ubp1 (ubiquitin hydrolase Ubp1)
- ubp10 (ubiquitin C-terminal hydrolase Ubp10)
- ubp11 (ubiquitin hydrolase Ubp11)
- ubp12 (CSN-associated deubiquitinating enzyme Ubp12)
- ubp14 (ubiquitin hydrolase Ubp14)
- ubp15 (ubiquitin hydrolase Ubp15)
- ubp16 (ubiquitin hydrolase Ubp16)
- ubp2 (ubiquitin hydrolase Ubp2)
- ubp3 (ubiquitin hydrolase Ubp3)
- ubp4 (ubiquitin hydrolase Ubp4)
- ubp5 (ubiquitin hydrolase Ubp5)
- ubp6 (ubiquitin hydrolase Ubp6)
- ubp7 (ubiquitin hydrolase Ubp7)
- ubp8 (SAGA complex ubiquitin Ubp8)
- ubp9 (ubiquitin hydrolase Ubp9)
- uch1 (ubiquitin hydrolase Uch1)
- uch2 (ubiquitin hydrolase Uch2)

GO term: ubiquitin-like protein peptidase activity
An isopeptidase activity that cleaves ubiquitin or ubiquitin-like proteins (ULP; e.g. ATG8, ISG15, NEDD8, SUMO) from target proteins.
Identifier: GO:0019783
Synonyms: small conjugating protein-specific isopeptidase activity; small conjugating protein-specific protease activity; ubiquitin-like hydrolase activity; ubiquitin-like protein-specific isopeptidase activity; ubiquitin-like protein-specific protease activity; ubiquitinyl-like hydrolase activity
Parent terms: is a peptidase activity
Child terms with annotated genes: deSUMOylase activity (2); deNEDDylase activity (5); ubiquitin-like protein-specific endopeptidase activity (2); deubiquitinase activity (28)
